normal maintenance of protein localization to heterochromatin at centromere outer repeat
Schizosaccharomyces pombe, PomBase single-locus phenotype annotations

A cell phenotype observed in the vegetative growth phase of the life cycle in which the maintenance of localization of a protein at a location in heterochromatin at centromere outer repeat regions is normal (i.e. indistinguishable from wild type).

Identifier: FYPO:0002396
Synonyms: normal maintenance of protein localisation to heterochromatin at centromere outer repeat; normal maintenance of protein localization to centromere outer repeat heterochromatin; normal maintenance of protein localization to heterochromatin at centromere outer repeat during vegetative growth
Parent terms: is a normal protein localization during vegetative growth

Genes whose perturbation gives this phenotype (1):
- psm3 (cohesin subunit Psm3): psm3-K105R,K106R (amino_acid_mutation, Not assayed or wild type, Chromatin immunoprecipitation experiment) PMID:21300781
